# prominent forehead

Organism: Mus musculus
Source: Mouse Genome Informatics, Mammalian Phenotype annotations of single-gene genotypes

forward prominence of the entire forehead, due to protrusion of the frontal bone; not to be confused with frontal bossing

Genes whose perturbation gives this phenotype (9):
- pn (pugnose): pn/pn
- Col2a1 (collagen, type II, alpha 1): Col2a1<tm1Prc>/Col2a1<tm1Prc> PMID:7590256; Col2a1<tm1Prc>/Col2a1<+> PMID:7590256
- Nedd4 (neural precursor cell expressed, developmentally down-regulated 4): Nedd4<Gt(XA209)Byg>/Nedd4<Gt(XA209)Byg> PMID:24080509
- Pole4 (polymerase (DNA-directed), epsilon 4 (p12 subunit)): Pole4<tm1(KOMP)Vlcg>/Pole4<tm1(KOMP)Vlcg> PMID:29754823
- Prickle1 (prickle planar cell polarity protein 1): Prickle1<tm1Asw>/Prickle1<tm1Asw> PMID:25190059; Prickle1<tm1Asw>/Prickle1<tm1.2Asw> PMID:25190059
- Cycs (cytochrome c, somatic): Cycs<tm1Mak>/Cycs<tm1Mak> PMID:15907471
- Baz1b (bromodomain adjacent to zinc finger domain, 1B): Baz1b<MommeD10>/Baz1b<MommeD10> PMID:19099580
- Col11a2 (collagen, type XI, alpha 2): Col11a2<tm1Mne>/Col11a2<tm1Mne> PMID:11668593
- Tpo (thyroid peroxidase): Tpo<R479C>/Tpo<R479C> PMID:16762971

Identifier: MP:0030049
Synonyms: prominence of the frontal region; pronounced forehead; protruding forehead; protuberant forehead
Parent terms: is a abnormal forehead shape
